Factor: ZNF462 (zinc finger protein 462)
Organism: Homo sapiens
Source: ChIP-Atlas target genes
Method: ChIP-seq peaks within 1 kb of the transcription start site, averaged over public experiments; at most 1,000 genes are listed

Genes ranked by mean peak score (261):
GSTA4, TOMM40L, SYNPO2, KRTAP13-3, FGF1, CASP8, TNFAIP8, LAMB3, WDR74, DLG3, ZNF773, DDX60, SEC62, PCOLCE2, LINGO1, OR51H1, PRSS48, NPAS4, CCDC172, GDF3, FAM153B, PDE4A, EHBP1, RAB10, TNFSF13B,
SYT4, PIEZO2, CRIPTO, NKIRAS2, MGAM2, HLA-DRB1, ZBED10P, CT45A3, GCA, C2CD2, SLCO4C1, SEMA3G, POFUT3, NTMT2, CPNE4, UBE2Q2, TP53BP1, CT45A7, CT45A6, CT45A5, CDHR3, RGS5, KLF17, HTR1E, SHISA5,
HTR5A, FAM167A, TTC22, NRXN3, RIPOR2, WDR11, TRPM3, KLHDC7A, FER, PKNOX2, SLC15A2, TOM1L1, RPL39L, GALNT8, EXOC1L, ZNF775, WDR36, TACR3, TUFT1, ZNF587, EPHA3, NTSR2, ACVR2B, NPIPA1, CSRNP1,
GALNT3, HADH, AFG3L2, SCN1A, ZNF107, TRAK1, UNC5D, IQSEC3, TTI2, KLHL4, KIRREL1, THRB, PTPRD, DPP10, CATSPER4, RFFL, PPP1R9A, LAMA2, FMO4, CT45A9, CT45A8, CT45A2, DHX32, TNC, SCGN,
ENTPD1, MTRNR2L2, KIFC3, GJC3, RRM1, BARHL1, RNF2, PLSCR1, SPR, NODAL, LARP1, GABRA1, MMP10, HTR3A, RNF216, OLFML1, WFDC8, TAFA3, RNLS, NEUROD4, RAB27B, C2orf42, GNG3, BSCL2, COL21A1,
RGSL1, ATP6V0A4, UQCRH, LRRC41, GUCY1A2, CST9, MAST4, LRRIQ3, HTR3B, FPGT-TNNI3K, FPGT, TRIM68, MED23, GASK1A, DNMBP, RSPO2, SFT2D3, CTNNB1, KLHL12, GABRG2, CLDN2, USP15, C11orf52, TK1, SRA1,
NSG2, CPVL, DSG2, NCBP2L, MC5R, CCDC152, TCF4, PPP1R16B, ANXA9, TNNT2, PAXBP1, CORO2B, SPMIP3, TIMP4, FMO5, COL13A1, MRPS30, C1R, HDDC2, CALCRL, MED30, CER1, RMDN2, PXDNL, GDAP1L1,
ITLN1, GLIPR1L2, LMBRD1, KLHL20, RPL37A, BTC, ATP23, ZCCHC4, TMEM196, SCG3, GLRA3, RAB37, POLDIP3, TUSC3, SH3TC2, CYB5R4, ZFAND1, VRK2, ANKS1B, TMEM144, RNF141, TNFSF15, TMT1B, IRX6, MAP7,
CCDC71L, LRRC37A3, PGAP2, USP44, ZNF462, NADK, LRRTM3, UBE3C, NRG1, CTH, ACSS1, LOC107986453, HMCN1, FRRS1L, ZNF644, S100A13, S100A1, TPGS2, OR10Z1, CHST4, GJC1, CROCC, C17orf75, PGAP3, MTFR1,
ERBB2, RLN2, CEP70, SIRT4, PARP2, KLHL31, KCNRG, GPR137, AKR1A1, TTC14, CAPN13, SLC35F1, DNAJB4, TMEM131, CRPPA, TMEM182, OPRM1, SLC67A2, IFRD1, ZMYM4, SYTL2, PROM2, NHS, IGSF9, DPY19L2,
PCDHB8, CLDN1, TBC1D22A, SECISBP2L, MSANTD4, HEXB, RUVBL1, EEFSEC, PCK2, SNRPB2, SLC27A6
